Organism: Macaca mulatta
Source: Gene Ontology annotations
Aspect: biological process
Evidence codes: IBA biological aspect of ancestor; IEA electronic annotation

Genes annotated directly (2):
- KLHDC8B (kelch domain containing 8B): involved in, IBA; IEA
- CNTROB (centrobin, centriole duplication and spindle assembly protein): involved in, IBA; IEA

Further genes annotated to more specific terms (31):
- A0A1D5QK65
- A0A5F8A6J7
- ARF1 (ADP ribosylation factor 1)
- CEP55 (centrosomal protein 55)
- CHMP1B (charged multivesicular body protein 1B)
- CHMP2A (charged multivesicular body protein 2A)
- CHMP2B (charged multivesicular body protein 2B)
- CHMP3 (charged multivesicular body protein 3)
- CHMP4A (charged multivesicular body protein 4A)
- CHMP4B (charged multivesicular body protein 4B)
- CHMP4C (charged multivesicular body protein 4C)
- CHMP5 (charged multivesicular body protein 5)
- CHMP6 (charged multivesicular body protein 6)
- CHMP7 (charged multivesicular body protein 7)
- IQGAP1 (IQ motif containing GTPase activating protein 1)
- IQGAP2 (IQ motif containing GTPase activating protein 2)
- IQGAP3 (IQ motif containing GTPase activating protein 3)
- IST1 (IST1 factor associated with ESCRT-III)
- KIF20A (kinesin family member 20A)
- MITD1 (microtubule interacting and trafficking domain containing 1)
- MTMR3 (myotubularin related protein 3)
- MTMR4 (myotubularin related protein 4)
- PDCD6IP (programmed cell death 6 interacting protein)
- PLK1 (polo like kinase 1)
- RHOA (ras homolog family member A)
- SNTB2 (syntrophin beta 2)
- SPART (spartin)
- TM9SF1 (transmembrane 9 superfamily member 1)
- VPS4A (vacuolar protein sorting 4 homolog A)
- VPS4B (vacuolar protein sorting 4 homolog B)
- ZFYVE19 (zinc finger FYVE-type containing 19)

GO term: mitotic cytokinetic process
Any cytokinetic process that is involved in mitotic cell cycle.
Identifier: GO:1902410
Parent terms: is a cytokinetic process; is a mitotic cell cycle process; part of mitotic cytokinesis
Child terms with annotated genes: midbody abscission (25); assembly of actomyosin apparatus involved in mitotic cytokinesis (3); mitotic cleavage furrow formation (2); mitotic cleavage furrow ingression (1)
